GO term: regulation of long-term synaptic depression
Species: Gallus gallus
Database: Gene Ontology annotations
Description: Any process that modulates the frequency, rate or extent of long term synaptic depression.
Identifier: GO:1900452
Synonyms: regulation of long term synaptic depression
Parent terms: is a regulation of synaptic plasticity
Regulates: regulates long-term synaptic depression
Child terms with annotated genes: positive regulation of long-term synaptic depression (2)
Aspect: biological process
Evidence codes: IEA electronic annotation; ISS sequence or structural similarity

Genes annotated directly (2):
- CALM1 (calmodulin 1): involved in, IEA
- ARC (activity regulated cytoskeleton associated protein): involved in, ISS

Further genes annotated to more specific terms (2):
CBLN1 GRID2
